Organism: Homo sapiens
Source: miEAA, NPInter mature

microRNAs (1):
- hsa-miR-106a-3p

microRNA set: RP11-793H13.8
